Set: PMC4236725-s12918-014-0107-1.nxml--BioGrid PRDM9 PRDM9
Species: Homo sapiens
Database: Enrichr library Rummagene transcription factors
Study: PMC4236725
Set type: gene sets mined from supplementary tables of open-access papers
Resource: https://rummagene.com/

Genes (20):
H2AX, UIMC1, SMAD3, SMAD2, H3-3A, KPNA2, SMARCA4, SMAD4, RNF212, RUNX1, SUMO1, SPO11, H3-5, SPATA17, UBC, POLR2A, CREBBP, EP300, HDAC1, FBXW11
